lymphoid tissue
Rattus norvegicus, TISSUES (Jensen lab), knowledge channel; confidence from 1 to 5

Tissue that is particularly rich in lymphocytes (and accessory cells such as macrophages and reticular cells), particularly the lymph nodes, spleen, thymus, Peyer's patches, pharyngeal tonsils, adenoids, and (in birds) the Bursa of Fabricius.

Identifier: BTO:0000753
Parent terms: part of hematopoietic system; part of immune system
Child terms with annotated genes: lymph node (1); lymphoid cell (9); spleen (159); thymus (179)
Aspect: BrendaTissueOBO
Further genes annotated only to more specific terms: 344

Genes annotated directly (1):
- Ncr1 (natural cytotoxicity triggering receptor 1): confidence 4, UniProtKB-RC
